Phenotype: midbrain-hindbrain boundary morphogenesis
Species: Danio rerio
Database: ZFIN single-gene phenotypes, by affected structure or process
Description: The process in which the anatomical structure of the midbrain-hindbrain boundary is generated and organized. The midbrain-hindbrain domain of the embryonic brain is comprised of the mesencephalic vesicle and the first rhombencephalic vesicle at early somitogenesis stages. An organizing center at the boundary patterns the midbrain and hindbrain primordia of the neural plate.
Identifier: GO:0021555
Synonyms: isthmus morphogenesis; MHB morphogenesis
Parent terms: is a embryonic morphogenesis; part of midbrain-hindbrain boundary development
Child terms with annotated genes: midbrain-hindbrain boundary structural organization (1)
Aspect: biological process

Genes whose perturbation gives this phenotype (13):
- lamb1a (laminin subunit beta 1a): (disrupted) lamb1a<hi1113bTg/hi1113bTg> ZDB-PUB-080825-24
- grhl3 (grainyhead like transcription factor 3): (disrupted) TU + MO2-grhl3 ZDB-PUB-171216-5
- myh9b (myosin, heavy chain 9b, non-muscle): (disrupted) AB + MO1-myh9b ZDB-PUB-141203-64
- gbx1 (gastrulation brain homeobox 1): (disrupted) WT + MO1-gbx1 ZDB-PUB-090407-14
- nin (ninein (GSK3B interacting protein)): (occurrence) tg2229Tg + MO1-nin ZDB-PUB-120831-3
- lamc1 (laminin subunit gamma 1): (disrupted) lamc1<m86/m86> ZDB-PUB-080825-24
- atp1a1a.1 (ATPase Na+/K+ transporting subunit alpha 1a, tandem duplicate 1): (disrupted) atp1a1a.1<to273a/to273a> ZDB-PUB-080825-24
- cdc42se1 (CDC42 small effector 1): (disrupted) WT + MO2-cdc42se1 ZDB-PUB-120111-25
- myh10 (myosin, heavy chain 10, non-muscle): (disrupted) AB + MO1-myh10 ZDB-PUB-141203-64
- pou5f3 (POU domain, class 5, transcription factor 3): (process quality) pou5f3<m216/m216> (AB) ZDB-PUB-970210-14
- ppp1r12a (protein phosphatase 1, regulatory subunit 12A): (disrupted) AB + MO2-ppp1r12a ZDB-PUB-141203-64
- grhl2b (grainyhead like transcription factor 2b): (disrupted) WT + MO2-grhl2b ZDB-PUB-120111-25
- pals1a (protein associated with LIN7 1, MAGUK p55 family member a): (disrupted) pals1a<m227/m227> ZDB-PUB-080825-24

Further genes annotated to more specific terms (1):
rpl11
